GO term: endoplasmic reticulum membrane organization
Species: Drosophila melanogaster
Database: Gene Ontology annotations
Description: A process that is carried out at the cellular level which results in the assembly, arrangement of constituent parts, or disassembly of an endoplasmic reticulum membrane.
Identifier: GO:0090158
Synonyms: endoplasmic reticulum membrane organisation
Parent terms: is a membrane organization; part of endoplasmic reticulum organization
Child terms with annotated genes: endoplasmic reticulum membrane fusion (3); endoplasmic reticulum tubular network membrane organization (3)
Aspect: biological process
Evidence codes: IBA biological aspect of ancestor; IDA direct assay; ISS sequence or structural similarity

Genes annotated directly (5):
- CG6527 (uncharacterized protein): involved in, IBA
- fan (farinelli): involved in, IBA
- Vap33 (VAMP-associated protein 33kDa): involved in, IBA
- sws (swiss cheese): involved in, IDA PMID:15772346
- CG16865 (uncharacterized protein): involved in, ISS (part of endoplasmic reticulum to Golgi vesicle-mediated transport); IBA

Further genes annotated to more specific terms (5):
- Rtnl1 (Reticulon-like1)
- TER94 (Transitional endoplasmic reticulum 94)
- Arl6IP1 (ADP-ribosylation factor-like 6 interacting protein 1)
- Sec20 (Secretory 20)
- atl (atlastin)
